BOR-Duane hydrocephalus contiguous gene syndrome
Homo sapiens, Enrichr library Rare Diseases AutoRIF ARCHS4 Predictions

Set type: genes associated with a disease
Resource: https://amp.pharm.mssm.edu/geneshot/

Genes (200):
ACAP3, ACIN1, ADAMTS10, ADD1, AFF4, AHNAK, AKT1, ANAPC2, ANKRD11, ANKRD52, APP, ARHGAP21, ARHGAP35, ARHGEF11, ARHGEF12, ARHGEF17, ARHGEF18, ASXL1, ATN1, ATXN2L, ATXN7L3, BAZ2A, BCL9L, BEGAIN, BLTP2,
CABIN1, CCAR2, CDC42BPB, CELSR3, CHD3, CHD4, CIC, CICP14, CLCN7, CLSTN3, CREBBP, CSNK1G2, CTIF, CUL9, DAB2IP, DCHS1, DDX17, DGKD, DIDO1, DNAJC5, DNM2, DYNC1H1, DYNLL2, EP400, ESYT2,
EXOC7, FAM168A, FAM168B, FLYWCH1, FOXK1, GANAB, GBF1, GCN1, GDI1, GNB1, GPR107, GTF2I, HCFC1, HECTD4, HERC1, HERC2, HNRNPL, HNRNPUL1, HNRNPUL2, HTT, HUWE1, INPPL1, INTS1, KAT6A, KDM2A,
KDM3B, KDM4B, KDM5C, KIF1B, KLF13, KMT2A, KMT2B, LENG8, LSM14B, MACF1, MADD, MAN1B1, MAP4, MAPK8IP3, MAPKBP1, MAVS, MCM3AP, MDGA1, MECP2, MED13L, MEGF8, MINK1, MLLT1, MLLT6, MPRIP,
MTA2, MTCL1, MTCL2, MYH9, MYO9B, NCOR2, NEURL4, NISCH, NLGN2, NOTCH2, NPIPA1, NR2C2, NSD2, NUMA1, NUP210, OSBPL5, PACS1, PACS2, PAFAH1B1, PCNX3, PHF2, PHRF1, PI4KA, PIEZO1, PIP5K1C,
PKD1, PKD1P1, PLCG1, PLEC, PLXNA1, PLXNA3, POLR2A, PPP1R12C, PPP1R9B, PRPF8, PRR12, PRRC2A, PRRC2B, PTPN23, PTPRS, RAB11FIP3, RAI1, RALGDS, REXO1, RIPOR1, RNF169, RP11-958N24.1, RPTOR, RTEL1-TNFRSF6B, SBF1,
SEC16A, SEPTIN9, SF1, SGSM2, SH3BP5L, SIN3B, SKI, SLC35E2B, SLC4A2, SMARCC2, SMG1, SNRNP200, SPTAN1, SPTBN1, SRCAP, SREBF2, SRRM2, SUGP2, SUN2, SUPT6H, SYMPK, SYNGAP1, TAF1, TAOK2, TBC1D9B,
TCF20, TLN1, TNPO2, TNRC18, TRAPPC10, TRIM44, TRIO, TRIP12, TRRAP, TSC2, TTYH3, UBR4, UBTF, UGGT1, UPF1, USP24, USP35, VPS13D, WASH5P, WDR82, YLPM1, ZC3H7B, ZMIZ2, ZNF316, ZSWIM8
